# TARDBP (TAR DNA binding protein) (part 2 of 5)

Organism: Homo sapiens
Source: GTRD 20.06
Method: at least one ChIP-seq meta-cluster of the factor in the promoter, -1000 to +100 bp from the transcription start site

Bound genes, continued:
MFSD2B, AC008764.6, C2CD3, XRRA1, RPS19, RPS21, ACO1, ZFAND4, ZNF223, MBD2, SOCS2-AS1, IDH1-AS1, CCDC117, ENSG00000268163, LANCL2, MAGI2, MCRIP1, COLGALT2, TMEM33, ENSG00000230555, ZBTB41, GPR157, URGCP, TENT4A, NME1,
LINC03009, DUSP12, ASPG, ENSG00000259205, VTI1A, ENSG00000231856, PPP1R7, MAPK3, ENSG00000259319, NMNAT1, PCYT1A, CACNG2, MIR574, MST1R, LSR, OTUD7B, SNU13, EDC4, ONECUT2, PHF23, PAQR6, TICAM2, BACH2, FOXO4, FGF9,
THYN1, MARS1, CTNS, WFDC2, ENSG00000283580, KHDRBS3, TMEM266-AS1, RNU5E-1, SNX10, NVL, ZMPSTE24, SIKE1, DOLPP1, LOC124906209, AKNA, TAF1D, AC145285.3, MIR378D2HG, AP2B1, FXYD1, ARHGAP28, LINC01671, ENSG00000260170, SERPINB9, CXXC4,
INCENP, ENSG00000278667, ZNF592, ZFPL1, CPEB2-DT, ZNF575, MRPS6, TPI1P2, YAE1-DT, GTF3C2-AS2, LRRC41, ARID3A, ENSG00000271784, SYNGR1, SHMT1, DNHD1, GRIA2, ZNF853, HACL1, LRRC45, SRRM5, ZHX1-C8orf76, AC009133.4, PPM1A, POU2F3,
ELAC1, GPATCH2L, ACADM, FAM237B, NYNRIN, SLC1A1, SBNO1-AS1, NIFK-AS1, NR2C1, LHX8, MORC2, Z93241.1, AC131235.3, ABL1, PNPLA4, RNA5SP324, ENSG00000238132, CPT1A, ENSG00000229435, BCL2L2-PABPN1, ELOVL1, SHQ1, RAI1, ANO9, MVD,
MIR6790, PDE7A, ITGB5, HOXC6, F10, TPRG1L, ADAM11, DNAJC28, AC007375.3, STX7, RAD9B, VANGL1, ARSJ, ENSG00000268858, PSMD13, MAPRE1, LMNB1-DT, TGIF2, LACTB2, UTP14A, TUBD1, UNC119, RBM45, ZDHHC8, WIPI2,
ZNF354B, HIVEP1, IRX5, DIP2A, SLC43A1, ZNF555, CNBD2, VTRNA1-2, MINK1, ZNF354A, DYNLT3, SNHG17, BTG1, PMP22, KCTD19, C19orf25, DNASE1L1, SPECC1L, PIEZO1, HNF4A-AS1, H3C7, KATNIP, DOCK8, AC005618.2, ATP5F1E,
PRH1, TOR1AIP1, LZTS2, ZNF606, SEC24C, ENSG00000181222, ARHGDIB, RASSF7, SERP1, ABHD17C, LOC101927702, JAGN1, RAB11FIP5, ANKS3, ZNF8, PDX1, SOCS3-DT, LRRC36, UBE2I, RNVU1-28, LEF1, TSPAN9, RAD9A, ENSG00000184414, FGGY,
APP-DT, LILRB1, ENSG00000213201, DYNLT4, NFE2, FLYWCH2, SMAP2, AC068831.6, AC010735.2, LINC01117, GSTK1, ZMYM5, MYO15A, HMGN2, TNNI3, ACTR3C, PPM1M, AC010654.1, ZNF225, NINL, ZSCAN29, SLC30A6, C1orf21-DT, SMS, RAB32,
BAIAP2L1, CANT1, LCORL, ENSG00000254610, CSE1L, RNASEH1, C2CD2L, PRUNE1, FST, VMAC, MT-TM, ATF7, FBXO34-AS1, WDR73, ZFYVE21, KLHL27, ENSG00000258465, HINT3, MED8, MTX1, GAB1, AC245014.1, NSD3, UBAP2L, ENAM,
ENSG00000256028, PLAG1, ZNF358, GFUS, RBMX, TYW5, ECHDC1, MTHFD1L, ARL15, MIR3189, ATMIN, RPAP3, SLC25A23, C1orf220, TBX6, EIF2S3, ENSG00000236405, PEX10, ENSG00000266473, BMP3, CHKA, MAF1, ABI2, KAT5, ZFP69,
SATB2-AS1, RPL15, RAB9A, C17orf113, EPN2-AS1, ARHGEF16, RIOX2, AKAP3, SLC13A5, RPL12, LOC388282, BMPR1A, SLC14A1, CUL4A, HEATR4, LOC105369885, SAMD4B, CRTC3, ATXN7, ENSG00000225506, AC073314.1, ENSG00000224713, BRMS1L, AIRIM, ENSG00000260233,
TMEM200A, SCLT1, CDPF1, HMOX2, EFCAB10, AC106028.2, ANKH, GALNT12, ANKRD28, AC110769.2, RPL41, CYP2W1, ENSG00000279257, MIR194-2HG, LILRA4, ZNF589, PRADC1, WDFY2, ENSG00000248702, GLDC, TUBG2, ZNF549, LOC124900217, AAMDC, DOK7,
KIF7, NUDCD3, MUC13, DIXDC1, AC099343.2, GRB2, ENSG00000233797, CNRIP1, TOP3B, MPV17L2, POLR3D, ENSG00000279048, MSRB2, PDPR2P, PSME3IP1, CEBPA, RAB11FIP3, FGR, AC127496.6, MPZL1, VWA3B, TAP1, GPR89P, BLOC1S1, ALKBH3-AS1,
ENSG00000253338, SSR1, CPNE5, ENSG00000237054, ZNF790, PUM3, AL158152.2, ZFAT-AS1, PIGC, TMEM14A, ATP6V0A1, AL133387.1, LRRC20, SACK1E, EP400P1, AL353732.1, PIH1D1, DIAPH1, CYP20A1, TFAP2C, NFE2L3, ENSG00000274647, ANKRD11-AS2, ARID4B, C1orf167,
ENSG00000250299, CDON, COG1, DHRS4, NETO2, CNNM3, UBE2V1P4, KAT14, DENND3, HERC3, FAM86KP, UBE3D, TSC22D1-AS1, ELP1, TMEM91, CLGN, MGRN1, PTCD3, ENSG00000244627, CTBS, ZBTB32, TBC1D15, SMTN, AL023806.1, DRC3,
ENY2, LOC102723324, ERMAP, AL732314.6, AL020997.2, ZKSCAN2, ENSG00000203441, PLAC8, COX18, PA2G4, BANK1, C8G, PISD, ZNF16, FUBP1, KRT18P55, ENSG00000267261, YIPF3, SCFD1, MIR5191, JUND, AC005696.1, NDUFV3, VWA1, CCDC137,
KIT, HPS4, ENSG00000223725, TEFM, PIK3CB, NKX6-2, ABHD6, PSMC1, COL26A1, NUP43, ARF5, TOB1-AS1, ENSG00000260101, RPL35A, BCRP8, GLT8D2, EPCAM, SIX2, FRG1BP, PSMG2, PIGZ, MIR3928, DCDC2, ARHGEF2-AS2, GPKOW,
ENSG00000233656, ENSG00000226074, GDAP2, KCNAB2, PPM1N, IRS1, TRMT1, ENSG00000228265, ERG, AL049874.3, DIRC3, WASHC5, ENSG00000256742, WBP4, PDE4D-AS1, TM9SF3, HINT2, ACTR3B, SPRYD7, COG5, GUCD1, PANK2, SYPL1, CCNE2, CYB5R3,
ZNF460-AS1, LOC105370792, ENSG00000268061, TBC1D22B, ASH1L, RARG, BCKDHA, PKP1, AC000067.1, PHGDH, ENSG00000279877, ZNFX1, COPZ2, LAPTM4B, PUM2, TRMU, ZSCAN2, CATSPER2P1, RNA5-8SP2, IGLV9-49, AC133552.5, DDX55, CCDC25, ENSG00000263212, ENSG00000204709,
EFL1, CYP2E1, PNPLA6, AL008636.1, STAP2, SPEG, HMGB2, MECR, AC126763.1, RNF128, AP1M1, NAT14, TNFRSF10A-DT, ENSG00000269139, PLCH2, AC104123.1, MTCO3P12, ZBTB14, SYBU, FER1L4, ATXN2, METTL23, ZNF613, CCDC90B, TTLL13,
UGP2, FAM131B-AS2, EEF1D, KRT8, ARL4A, MCM9, GPX1, CPEB1, ENSG00000259003, ENSG00000260924, BCL6B, AC105219.2, ZNF785, NFAT5, ABHD17A, SLC13A3, CIDEB, ACADL, ENSG00000272250, DYNLRB2, PRRT1, ABCD2, ING4, CBLB, SLC60A1,
CEP89, ENSG00000272525, BNIP2, MED18, FMR1-AS1, QPRT, NQO2, SRPK3, RN7SKP168, CCT3, ACTR2, MRPS27, ERBB3, ENSG00000267036, SRSF4, MAN2C1, FBXO25, VPS39, ENSG00000223799, GFER, TRIAP1, SLC22A31, SPACA5, ZSCAN26, EPS8L1,
AC002310.2, DHRS4L1, MPRIP, IQCE, PLSCR3, MIR933, ZNF655, MIR4697HG, MLX, SSBP4, DYNC1H1, GAREM1, BAD, TMEM147, SF3A3, DRG1, ATP6AP1-DT, DDX3X, AL592071.1, MPLKIP, RUNDC1, KNSTRN, RNF26, AP000640.1, MTDHP3,
NOXA1, NAT16, SPPL2A, AMDHD1, ACTR5, INO80D, TNFRSF21, CYP7B1, VESTAR, MTRNR2L9, INHBB, AC005954.2, HSP90B1, PTCH1, STRADA, IDNK, PHF7, SZRD1, ENSG00000260057, MYL5, ASB13, NDUFS6, CAP2, RHBDL1, FERMT1,
AC104521.1, CSTF2, PRR11, AC016773.1, ZNF441, HIVEP2, MIR4515, SPAG7, AP1G2, HSPA1L, EPHA10, METTL21A, PREB, AC091045.1, HPS6, VWA8, OXNAD1, EHD4, ACTB, ATP2C1, ENSG00000259467, SLC1A4, AC008738.1, SNORD3D, PSMA7,
EPB41, EDRF1, ATF4, CTTNBP2NL, NUBP1, SLC4A8-AS1, MYL12-AS1, RB1CC1, ANKRD44-IT1, HILPDA-AS1, ENSG00000279744, FERMT3, FBXO21, DHX8, ENSG00000064489, GALNT7-DT, GRINA, RNVU1-26, NAA80, MAPK6, GPR171, DPYSL2, SPMIP4, CXADR, PTDSS1,
SAC3D1, CCDC8, CTSC, ECH1, COPS8, DHTKD1, LOC124902629, AL672277.1, ENSG00000200084, ATXN7L3, POMGNT2, NCAPH2, ZBTB11, CHURC1, CHD8, DDX42, SLC7A2, KDM4A, FNIP1, MAZ, C1orf56, WHRN, MET, TXNDC12, ENSG00000226200,
LRCH3, INO80, ZNF518A, UBQLN2, ENSG00000213888, NFYC, MAPKAPK5, UBE2V1P7, CCDC82, SMARCC1, ELOVL2, NGEF, SMAD3, CABLES1, GART, EIF2B4, SEC22B, METTL2B, AZIN2, MAN2A2, ACTN4, DNASE1, SERPINF1, PTPN18, TUBA4A,
VIRMA, WDR4, KIAA0930, RNU6-826P, SPATA33, ENSG00000256627, AC006581.1, ZMYND12, ENSG00000267299, SOX6, TRAF7, TLE4, FAM131A, PTCD1, LOC124905119, TMTC2, THBS1, IGLC2, ZNF546, ENSG00000262660, MTHFSD, KCNJ4, EDEM2, IVNS1ABP, SBNO1,
CCDC38, MRPL57, KCNK15, TMEM217, NUTM2B-AS1, NHEJ1, POLG, MAN2A1, RPP38-DT, MFSD6, GFPT1, ENSG00000225442, PAWRP1, KPNA6, MTCO1P53, DNAJA1, ENSG00000227036, VEZF1, IL17RC, CDYL2, NEXN, ENSG00000205794, AL137798.1, HOOK3, ATXN7L3B,
RBL2, ENSG00000111780, KRABD4, IGFBP1, STPG2, DDX21, TEX2, MYEF2, ZBED11, CIB1, ENSG00000275130, SLC9A6, LASP1, FOXA3, TCFL5, HBS1L, P4HA2, TMPOP2, ENSG00000176933, SOS2, FAM161B, BLTP1, SAMD11, UCHL5, HSPA5-DT,
STAMBP, HMGCL, SEL1L2, HELZ2, PABIR2, RNVU1-32, ENSG00000237947, NOG, EIF4B, KAZALD1, GUCY1B1, MRTO4, RAET1G, METTL25, CORO2A, SF3B3, ENSG00000267280, RNA5SP532, TMEM121, CCDC24, EVPL, GCC2, PPP1CC, SEPTIN7-DT, ACAN,
ENSG00000124097, ENSG00000223398, SNORA57, CSAD, ENSG00000254692, ENSG00000280046, SLC7A5, CCND1, H2AC25, TMEM183A, MTUS1-DT, PROS1, ENSG00000259164, PCGF2, ENSG00000256073, OVOL1-AS1, MSMO1, ZC3H14, ITM2B, HAUS5, CATIP-AS1, ALCAM, FIBP, MPI, RNU1-108P,
PPP2CA, ENSG00000242337, ENSG00000197912, EOLA2-DT, CCNA2, AC010319.5, PRKAR1B, AC006547.2, LPP-AS2, PRICKLE3, ENSG00000216723, HSPA4L, ZNF345, ACER3, RNF149, ENSG00000279227, NUDT16L1, RC3H2, NSUN5, ALG1L9P, SPTBN4, ZFP36L2, SNAPC3, RN7SL471P, ZNF114,
QSER1, LHFPL2, AMOTL2, PARAIL, ENSG00000247699, ASB16-AS1, ANAPC7, CAMSAP2, AC079610.1, PPP3R1, SNHG7, MAP3K11, RGS14, HMGXB3, NSA2, PDCL, PHKG1, MIPEPP3, DAB1, PTER, ZNF333, UBAC1, SERBP1, NKD1, HS3ST2,
PYCARD, SACK1H, ENSG00000188185, SSTR5-AS1, ENSG00000272916, LINC01260, FXYD2, ENSG00000268870, DPP7, CDIP1, AP1S1, ENSG00000249740, ESAM-AS1, FLCN, ZNF490, ENSG00000261884, LACTB, BCAN-AS2, LRIG2-DT, LINC02762, ZNF850-DT, APBB3, COLGALT1, EEF2K, TPM1,
INAVA, MCM3AP-AS1, MBLAC2, TSGA10, GPS1, NEO1, THOC1, PIP5KL1, GATA5, MACROH2A2, CYSRT1, TGM2, CRIM1-DT, RPL13P5, NMNAT3, AL157832.2, TEN1, SPEN, DLD, CLDN14-AS1, SMIM30, SIRT3, AL355075.4, GAK, THRB,
STK17A, GPRASP2, GPSM3, NUP210, ITFG2-AS1, TRIB2, F12, SHROOM1, CLCN2, ZNF132, SPTLC2, BANF1, ZNF142, CLK1, CNOT6L, CDC23, VAV2, H2BC21, GTF2IP4, ENSG00000259843, WDR90, USP53, LINC02981, TRGV4, TOB2,
RCC1L, S100A16, ZNF322, APBB2, ZIK1, PPID, HGS, TBX2, NDUFAF5, RTL10, CERS5, STK25, MSMP, PIK3AP1, ANKLE2, ZBTB7B, ENSG00000230866, PSMB9, KLK1, ZNF692-DT, CDO1, EIF5B, RASA4, WWC2, APCDD1,
SNX18, ART5, ZIC1, CDV3, CALD1, PSMF1, ATIC, ENSG00000272410, EARS2, CORO6, USP8, AMPD3, FO704657.1, FN1, DBR1, ENSG00000282682, PGLS-DT, RNASEH2C, MPC1, ENSG00000247317, ANKRD9, NT5C1B, POLR1A, FXN, ZNF425,
BCL2L13, OST4, LINC00652, KIAA0319L, YAP1-DT, ENSG00000247324, ENSG00000257327, ENSG00000232903, ATG10, STEAP2-AS1, UTP3, NIPSNAP1, BTN2A3P, RESP18, TUT7, PRKAR2A-AS1, CHAF1A, MIS18BP1, ZNF605, PODXL, BSN-DT, CCDC121, SAP130, INSIG1, RPL28,
SMARCA2, KLHL20, ARFIP2, EIF1, KLHDC2, NUCKS1, TOR4A, CEP83-DT, NCS1, AL138762.1, LRRC8A, TTC23, ZNF740, PRELID3A, SNRPA, RIDA, NCDN, SLC7A6, CASC11, MIR3659HG, STK16, ETNK1-DT, MAG, TEX22, ENSG00000180385,
MRPS5, TMEM219, ENSG00000266718, ENSG00000269646, RNA5S6, PPP1R16B, PHACTR2, ENSG00000260669, CALB1, TOR1AIP2, ZSCAN5A, ADGRE3, NOD2, RUSC2, LINC02613, CPAP, TANGO2, ZCCHC9, KCND2, AL353708.1, RNF213, WBP2, SNHG16, C1QL4, ZNF106,
DOP1B, CLEC2D, IGLC1, RN7SL679P, STAT2, ENSG00000261423, ENSG00000266904, ENSG00000214330, ENSG00000235734, AK1, SKA3, AL034548.1, ENSG00000204055, EBAG9, TRAF1, TSPYL2, MAML3, ABCB9, RPE, VRK1, TSR2, ENSG00000261459, LRRC47, DYNLT2B, LOC105370061,
ZNF182, AZI2, ZNF384, SALL4, TMX3, WDR54, SFI1, LCDR, ENSG00000244490, KLKP1, TDG, ENSG00000261514, HOXC10, NSMCE1-DT, ENDOV, ENSG00000269961, ENSG00000226066, LINC02772, RBM19, EEA1, CA1, IGF2, SMARCD3, DRAP1, ADAT2,
SNUPN, RPP30, ZNF697, HLA-J, AC074212.1, IFT20, NOC3L, AC008875.1, ENOX1, XPO5, NDOR1, AC010335.1, CTU1, RN7SL473P, UNG, ZNF35, ACOX3, NAV2, ANKRD36B, PRKAB1-AS1, UCHL3, SNX13, CTTN, AC242426.3, MTCH2,
RBBP4, MPND, MIR3646, LRRN1, MTDH, TXN2, LINC02288, KIZ, SNRNP200, RCOR3, NECAP1, PLEKHG4, HLTF-AS1, GOT1-DT, CCT6A, THBS3, SRP19, ANKRD20A3P, ADHFE1, CCDC88C, LIN54, TP53RK, PCBP1, BBIP1, IGSF8,
RGS6, ZNF843, RNASEK-C17orf49, HNRNPUL2-BSCL2, IPO13, SCYL2, NUDT15, C2CD2, NCOA7, PITRM1, ENSG00000248275, CCDC32, CIMAP2, ENSG00000258048, ENSG00000274381, MTCO1P45, SKIL, LETM2, TOMM5, CZIB-DT, MIR3143, AC134043.2, TRIM13, RPS6KA4, GLTC1,
ENSG00000236514, ASB7, KCTD14, SCAPER, ABCD3, SRGAP1, SETD3, NUCB1, AFMID, BPIFB6, TM9SF1, MIR4999, MARF1, SLC39A9, AC092143.2, SETDB2, CNPY4, SMPD4P1, ENSG00000249406, TNIK, CARNMT1, MED21, LRRC49, SLC44A3-AS1, GTF2H3,
PGM2, SYNPO2L-AS1, SPATA2L, ISM2, ACP1, ENSG00000267737, TENT4B, SLC39A7, AMPD2, DCTD, CLDN6, SPDL1, EIF4EBP3, ENSG00000250061, FOXK2, ENSG00000278013, DEPDC5, COPS4, CNIH3, ENSG00000272921, CCDC47, NOP58, CDK5RAP3, BCAP29, ELMO2,
ENSG00000268364, CSPG4, OGFOD1, MXD1, ENSG00000238123, CFAP251, POLD1, ENSG00000224806, NUDT12, TRCR1, LOH12CR2, MIER1, ENSG00000238045, ZNF770, ENSG00000257252, EXOSC3, H2AC7, PHLDB2, RPL21, ABHD13, DPF2, RNF146, GRB7, ENSG00000235663, ENSG00000224505,
MIR5708, DLG1-AS1, CCZ1B, CHCHD2P1, MTND2P6, NFU1, AC093904.1, RSL24D1, ACTN1, AC008115.1, RNA5SP283, PLOD3, TEDC1, NR1H2, SAV1, XPOT, DDX11L10, SLC47A2, APBA1, PFDN2, RAB5A, XPC, CARS2, AL356017.1, ZFP69B,
TMEM248, DYRK2, ADAMTS10, ERO1B, FZR1, MLEC, SCUBE3, RPL36AL, GSKIP, ERI1, RNU4ATAC18P, PUS3, WIPI1, TBC1D10A, EXOSC5, FZD5, RNA5SP304, CMIP, ROMO1, CBLC, ZNF32, SLC7A6OS, NPDC1, IGHEP2, SAXO2,
FLJ30679, NKD2, B3GALNT2, REXO4, AP004609.3, USP17L18, COG2, SNRPG, RNU6-951P, PVALEF, ACAD8, SELENOF, GPR176-DT, TGOLN2, TCF12, SCN1B, APOM, RNF113A, FBXW4, ZNF232, SLC24A1, PDIA6, ZNF320, SHOX2, FHIT,
BOK, ENSG00000223804, TBC1D8, ZNF233, AL049597.2, REPS1, BLOC1S5, QSOX1, LINC02863, BMP4, WRAP53, DANCR, AC008734.2, AC053503.5, ENSG00000223813, ZNF717, ENSG00000232202, LSM8, BHMT2, ZNF687-AS1, PPP1R2, TIMMDC1, SNORA48, PIK3C2B, SMIM14,
UBR1, ZNF446, ENSG00000256100, ZNF407-AS1, RNY1, PAPOLA, RBMXL1, CTSZ, MCEE, MTMR9, CDC20, LSM12, ZEB1, RASSF2, NKX2-6, SSTR5, SOD1, C2orf15, ENSG00000255507, XKR4-AS1, ENOPH1, SLC26A11, AL031432.3, LOC124901405, CFAP20DC,
BCRP2, RCAN2, AC027601.3, AC004839.2, TRAPPC2L, ENSG00000237980, SLC25A29, AL513320.1, PLEKHJ1, KLF6, MISP3, ENGASE, OBI1, ENSG00000230084, PRMT1, EIF3M, HPRT1P3, ABCC10, USF1, PLK5, HOMER2, ASPHD2, CDCA8, TPD52, GPAA1,
DDX6, PIN1-DT, TMEM169, ODF2L, ZNF623, RAP2A, UBXN11, LRAT, LINC01767, NXPE3, SNORA24B, PHF12, PLOD2, MIF, TMEM107, AGER, PSMD10, KIF23, RNU4-2, MIR203A, KPNA5, CASTOR2, DDIAS, DNAJC5G, DSTYK,
SCG3, ENSG00000249216, VPS4B, ACVR1, LRRC3-DT, CRK, ENSG00000245281, CEP135, DUSP23, LINC01168, NHSL1, EIF2B3, DRAM2, ANKAR, PDXP-DT, UBTD1, TLE2, TK1, ZXDC, AC025048.1, ENSG00000235214, AKIRIN2, CD6, RPS19BP1, GPAM,
TTC23L, SCRG1, SLC12A2-DT, ANKRD37, KCNN3, TMEM132A, ZNF341-AS1, AC005746.2, LINC00898, GFY, ENSG00000273189, RNVU1-4, AC097358.2, SLC47A1, UBR2, ZNF688, THOC2, PLCD1, CAGE1, AC012313.9, SPTAN1, MTRF1, WDR20, SIRPA, PRCC,
LINC02684, TNFAIP8, ENSG00000258384, CBFA2T3, ACTR6, PCTP, INCA1, SYTL2, ATOSA, GIPR, TUBB2A, ENSG00000200488, ZSWIM1, AC087289.2, BRMS1, VSIG10L, PTPRD, CTR9, WDR87, AMZ2P1, CCDC146, SPON2, AC026691.1, FBXL14, SLC9A2,
SLC25A3, NT5DC2, CCDC28A, HLA-DOA, BOP1, NGLY1, TIMM8A, MIR202HG, G6PD, AMN, BX284668.6, VMA21, RPS6P17, ANKDD1B, UBC, MSC-AS1, HOMEZ, TAS1R3, ARMC9, RNF187, TMED7-TICAM2, MAD2L2, HMGB3P22, TCAIM, AL133396.2,
ZDHHC2, AHCY, LRFN4, MEST, ENSG00000267322, BIN2, GPHN, LCN6, SAXO1, MICU2, ARHGEF25, BATF3, E2F8, SMPD4BP, ANKRD53, BTBD1, ERG28, GDE1, ACOT8, ZC3H8, PHLDA1-AS1, UNC80, LINC00937, LINC02875, AZIN1,
ANKRD19P, FLYWCH1, AQP1, AC026770.1, ENSG00000267282, ENSG00000266969, C7orf25, ENSG00000283196, ENSG00000279455, SCAF11, ENSG00000272104, EIF3D, FAM131B, MBNL1, KREMEN1, RNU7-182P, STARD5, FUNDC2, EGFLAM, SLC16A3, CAND1, RUSF1-DT, METTL17, PTPN12, ENSG00000273432,
PPM1G, RNVU1-15, ACIN1, MATN1-AS1, MUS81, ENSG00000276089, HAUS1, AL354892.1, ENSG00000004866, AATBC, ENSG00000279609, TTPAL, SYT12, ENSG00000105793, C1orf159, MTND4P35, PON2, SMYD2, MAN1B1, PIGO-AS1, SPRTN, TBC1D31, NEDD8-MDP1, S1PR1, KEL,
KCTD10, OSGIN1, PDZD9, AC100835.1, NPM2, ALOXE3, ALS2CL, FBXO17, MIR5700, CHTF18, CAPRIN1, ENSG00000269476, ERVE-5, MT-TI, LOC112268270, ISG20, ADAM10, FHIP1B, NPR1, SLC2A4RG, CLEC4OP, YTHDF1, NDUFV1-DT, TTC19, SPATS1,
ZSCAN31, TRAF3IP2-AS1, SRC, PLA2G7, RNF43, ENSG00000133961, SNRPD2, ENSG00000226239, CETN3, U2AF2, NEURL2, ACSF2, SLC25A14, KCNIP2, ENSG00000202360, AC114730.1, DHX30, PAF1, GFPT2, MCL1, RPS7, DNAH7, AC079174.1, ISY1-RAB43, MACROD2,
PPFIA3, HRH3, NPHP4, MIR425, SMIM15, NPRL3, ENSG00000272269, HSD17B8, BCAR3, ENSG00000260908, FAM110A, WDR45B, LBHD1, MFSD12, UFC1, ENSG00000271991, TMEM87B, ZNF879, TUBA1C, LDHB, GMNC, ELAC2, PDXK, GALK1, TMCO4,
ZFAT, CISH, Z93930.2, MICOS10-DT, DENND6B, CIC, GGA2, TIGD6, INTS6L-AS1, POLDIP2, RRP7BP, NHLRC2, PRUNE2, ENSG00000259132, TIPRL, CLHC1, CCT7, CENPB, CEP112, PPP1R12A-AS1, ENSG00000175170, LGR6, ZKSCAN1, TSNAXIP1, ENSG00000224311,
SLC35B4, RSRP1, TUBB4B, ZDHHC16, EPHB4, PRXL2B, DHFR2, PTRHD1, LATS1, EHBP1, PLK1, MGAT5B, F3, SEMA6A, CDNF, ENSG00000234350, SH3YL1, FADD, APPBP2, AC005828.3, NUCLEOLIN, CORO1A, PHF20, TRIP10, LRIG3,
MARCHF6-DT, CRYM, ENSG00000228175, PPP1CB, MIR23A, ENSG00000240050, GCSAM, DERL2, INSL6, BBS4, AL049796.1, AC003102.1, AL157400.5, XRCC1, COL27A1, RPL13P2, AC015871.4, ENSG00000260565, MARCHF10-DT, MRM3, LTBP2, TANK, ZNF703, MT-TS1, TM2D2,
MAP2K1, POLR2J, C16orf89, PEF1, IREB2, SMAGP, RFT1, AC023302.1, GABBR1, IGF2R, LINC01569, MIR6892, RBBP5, ZNF416, DLL1, SLC27A4, DDX52, ZNF516-AS1, PKN3, APRT, RAD23A, RPSAP71, CCNF, RPL23AP7, HIPK3,
NOP10, LOC124904039, GPALPP1, SPESP1, NRF1, KHSRP, MANBAL, MRPL44, HADHB, LTBP3, ENSG00000130703, ENSG00000267905, GATM, SDHC, LAPTM4A, PTAR1, ETV4, ANKRD46, TAF7, ZNF704, FBXO28, HES6, RRAGA, ARK2C, MT-TF,
MSRA, ATP5MC3, PLPP5, ATP5MG, COMT, TMEM18, PTMS, JAG1, ENSG00000273259, ENSG00000283108, TSPOAP1-AS1, MTND6P4, MYH7B, LNCMB1, SBF2, PTPRA, ENSG00000213204, SEPTIN7P13, ZMAT1, OBSL1, AC005609.2, ENSG00000261130, COL18A1-AS2, ENSG00000242073, OTOP2,
GALNT6, PARD6B, MIR2113HG, AL358933.1, NRDC, RSF1, ENSG00000226435, WDR55, MRPS18A, OR9M1P, SYT5, AC020659.2, VPS29, ABRACL, CRCP, MECP2, ENSG00000248235, TRDMT1, PRSS21, POM121C, ATP5PF, NUP54, ENSG00000248161, LINC03040, DAZAP2,
ERICH6, ATP1B1, CHST6, DAPK2, ATG14, FAM47E, GPR158, MAP4K5, CMBL, POLR2J3-UPK3BL2, GFI1, ENSG00000255139, GID4, LIPT2-AS1, HOXB3, PAM, FBH1, COMMD5, U47924.2, KMT2A, RPP25, LSM11, B3GALT9, ZNF148, THOP1,
SNX8, PNKD, ABLIM3, SF3B6, AL137856.1, TMEM160, AC004982.1, SCP2, HIGD1A, PRRT2, ERO1A, HDGFL2, MSRB3, NFKBIA, ENSG00000244649, WASHC4, PANK3, SMG7, KLHL11, ZNF765, GOLGA8B, AC010319.3, RANGRF, TMEM35B, LINC03011,
ENSG00000267475, VPS9D1, COPS7B, ENSG00000257135, SLC27A1, PCM1, PPM1H, BRD9, LIPT1, DRC4, SMG9, ENSG00000264920, CENATAC, PI16, KRT80, EZH1, CDK5RAP1, ENSG00000251161, C19orf44, MYO18A, UBAP1, MIS12, AC034102.3, E2F6, BOC,
AC145207.2, ENSG00000111850, TRIM59-IFT80, ZNF584, SNRK, HSD11B1-AS1, CRELD2, AL158847.1, DGCR6L, RUVBL1-AS1, TFRC, SSBP3, SSR3, PSTK, ENSG00000263934, MRPS21, DDAH2, CHRDL2, ATP5MC1, DHRS4L2, IER5, EVL, USP43, MIR3939, CCN2,
COQ8B, RGS12, ENSG00000262920, ARHGEF3, LINC01366, KLHL9, CDKN2B, PPP2R5A, ATXN10, LAMTOR1, BICD1, ZFAND2B, RNF40, LINC02404, ENSG00000230530, CCR5AS, RRP36, BTNL8, MCM4, XRCC6, CD276, SNX24, AC092171.4, GEMIN5, CHRAC1,
RAB30-DT, SLC2A9, SLC22A17, IMMT, SWI5, COX5A, AC099676.1, DENR, ST3GAL3, CSTF1, MIR4664, TICAM1, DTWD1, ZSCAN21, LOC105369147, PROM1, ZCWPW1, MAK16, INVS, C6orf136, CENPK, KIAA1671, AL691432.2, AL162412.1, GNRHR2,
ENSG00000250900, DYSF, SLC2A11, ILKAP, ARV1, AC073655.2, LMTK1, AFG3L1P, LIMD2, MIR1538, ZZEF1, MIR4757, IRF2BP1, FAM120A, RRAD, THAP3, ACSF3, GPCPD1, NEIL3, LRRFIP2, ATF2, RPS2, UPF3A, SIPA1L1, CAT,
NIT2, ENSG00000255073, CSK, ENSG00000225969, TULP3, CARMIL3, MACO1, IQSEC3P3, PAXBP1, MRTFA, DOCK5, TMEM192, HDAC11, PCLAF, CMTM7, SCARNA13, CHL1, MAMSTR, FAM178B, DYNLL2-DT, SUMO1, CSPP1, AC145285.6, CALR, MTAP,
ELL, EDEM3, SNORA13, DHX57, LOC107985532, NOC2L, KRT81, ENSG00000273249, HEY2-AS1, LOC100506235, LRRC27, SH3BP1, CHI3L2, ENSG00000279886, CPSF4, PTGES2, TNRC6C-AS1, CDC42EP4, DYNC1LI2-DT, ENSG00000258529, MCM6, AC006547.3, VDAC3, ZBTB11-AS1, CDC25C,
SELENOOLP, C9orf163, BRPF3, TCF7L1, AP3B2, KPNA1, CNTFR, PFN2, OXLD1, LINC00229, DCAKD, SAYSD1, SDR39U1, ENSG00000275294, BBS1, APOC2, MAP2K3, EXOSC2, ENSG00000163602, SAMD14, SLC75A1, KANSL1L, ENSG00000235944, BFSP1, ENSG00000256966,
UQCC2, TMEM25, AL645608.7, COQ3, NT5DC1, LARP4, LSS, ENSG00000145979, WASHC3, PNMT, ABCF1, SRSF8, SENP3, RPS25, CATSPERZ, EIF3J, RAPGEFL1, GNPDA2, ZNF227, PEDS1, FRG1HP, POLE, EZH2, LOXL2, MATCAP2,
SLC33A2, MTRFR, DUSP14, ZNF461, ZNF350, NDUFB7, ST20, KALRN, MTND1P22, SMC1B, MTA2, ERCC6L2-AS1, TLCD5, AL031123.2, SCAMP3, CDYL-AS1, ACKR2, TACC2, ACSL6, POLR2H, XYLT2, GSN, RNA5SP152, MCPH1, LIMS1,
AC098850.2, DTHD1, FGD4, PAIP2, C2orf42, KLHL25, ADAMTSL4-AS2, TAF9, SARS2, H3C10, C3orf52, ENSG00000260537, MTFMT, ECE1, SPTSSA, CCNA1, EFNB1, LINC00960, DESI2, GFM1, BHLHE40, COTL1, LRRC37B, HARBI1, LINC01126,
BEAN1, MSANTD2, ENSG00000268230, NAGK, PLXDC1, ESF1, CNTD1, PRMT5-DT, TTC6, CERS3, BTF3L4, TUBG1, DNAAF19, PFKFB2, MINDY1, RPAIN, ENSG00000279369, STIL, ST14, ENSG00000258982, ENSG00000227540, GTF2H5, CAMK2B, DLL4, PACRG,
ENSG00000249249, SAT2, ENSG00000279827, PVR, ENSG00000274760, BPTF, BAIAP3, KLF3, ZNF561-AS1, FAM86HP, ROR1, BNIP3L, IFT74, AC016738.1, GLYR1P1, NDUFAF3, BIRC6, PMPCA, LINC02609, AC009126.1, HSF2, AL136131.2, RYK, LONP2, STX5,
LINC02709, DIABLO, ENSG00000238166, YIPF1, TYK2, C1QTNF6, PIGT, MAPK8, ATP8B3, ENSG00000229273, MTF2, ZFYVE16, PRDX3, PRORP, TMEM74B, ENSG00000223546, KRT18P13, PUS7, ADAT1, IRGQ, AUP1, MTHFD2L, REL, IGSF11, DGCR8,
IDE, ATP5ME, SMIM13, PRAF2, EIF4G1, UBL7-DT, MXI1, AL132642.1, RUMY2, MIR4530, LINC01140, NUP93-DT, NSUN6, AC007250.1, RPP38, MORC2-AS1, ZUP1, ENSG00000259709, COX8A, CD2BP2, EHHADH, ENSG00000240790, NFATC2IP, C9orf78, ZNF496,
TRIB3, AP001267.2, HCCS-DT, ANKRA2, TEP1, GSX1, ZNF331, LATS2, ABHD2, ADNP, LINS1, PCNX4-DT, ENSG00000213904, ENSG00000253552, TRAM2, PPA2, UBQLN1, MS4A18, RINT1, ENSG00000272679, POMC, TRIR, CPB2-AS1, MADD, EIF3E,
CLTC, DET1, FAAH, ZNF317, ENSG00000278953, ZNF638, AC008735.1, IL1RAP, NACC1, ARFGEF1, FAT1, MGST3, EEF1A1, MAFA, LOC105373974, SCO2, ENSG00000204434, YARS2, IL10RA, CALM1, USP19, MIR9-3HG, LYSMD2, GPBP1L1, BRD1,
HIF3A, SMAP1, GPC2, SLIRP-OT1, EPHA4, SENP2, LINC01258, LGMN, ZNF644, PITPNA, SLC22A3, PTTG1, NAA50, ZYX, SH3TC1, LOC107986277, HNRNPD, CFAP74, ENSG00000256646, MPHOSPH9, BSCL2, RNU6-9, AL139246.1, NSDHL, ZNF773,
EXOC4, INSYN1, WAC, LRFN3, AC007029.1, LINC02029, MRGBP, ZNF174, PRDX4, ZNF440, C6orf52, DDX59, GLDN, SAMD8, ENSG00000176912, GRAP2, SEC16A, BDNF, FLJ33534, POMT1, YAF2, SNHG33, ZNF17, BAZ2A, SGPP2,
ZDHHC5, IFNL1, COXFA4L2, PRDM15, ZFHX3, ENSG00000262728, ZNF274, PKD1, SDHAP1, ILRUN, RB1, SESN2, KIAA2013, KCTD3, SLC25A22, EML5, PTPN11, AC007663.3, GNPDA1, SASS6, ANTXR2, RASD1, ARMH3, PRKD1, ENSG00000235189,
MALSU1, LIN28B, SOX9-AS1, METTL15, UBE2S, HM13-AS1, SYCE3, FIGNL1, ENSG00000249240, CELSR3, STAP1, CBX4, TAX1BP1-AS1, FGD6, ALG11, SMIM24, AP000769.2, SUMO2, SCAANT1, WDR53, POLR2J4, ADIPOR1, EI24, MIR9-1HG, GATA6-AS1,
MIB1, FAM120B, EGLN2, CRIP3, CTCFL, SLC7A5-AS1, MIR4434, RAMP1, ZNF284, BRD7, SUCLG1, GLMP, PRR29-AS1, RHEBL1, NDUFAF7, LMTK2, ENSG00000259923, ENSG00000240875, HIST1H3C, PPFIA4, PACS2, SPATA7, AL450990.1, TGIF1, ENSG00000267148,
HMCN1, USP42, ZNF460, MAFK, HECW1, SPRY4, PHF20L1, ZNF563, CPEB2, SFT2D1, MAPRE2, ADGRE5, MACC1-OT1, YWHAZ, CCR5, TSPAN3, NDUFB2-AS1, CCDC126, AL645941.1, KRABD2, EP300-AS1, NUDT19, ZNF559-ZNF177, ENSG00000258655, RNU6-264P,
ZCCHC7, GSS, PRMT7, DDX50, SULF2, TMEM191A, BHLHE40-AS1, ZBED8L, FAM110B, PLD3, VRK2, ZFTRAF1, TACR1, AC134772.1, CAPZA1, NEPRO-AS1, SCHLAP1, TM7SF2, CDH1, DCTN2, KIF3A, MT-TW, RAD50, AAGAB, MIR4674,
HCG22, MYCBP2, ELMO3, SEC61G, ENSG00000279863, RNF111, TSC22D1, RSPRY1, BRD3OS, ABCF2, SLC7A4, MRPL12, CFAP90, GABRE, DNAJC17, SVIP, CGGBP1, CNN3, FBXO4, FNDC3A, SEC62, EPCIP-AS1, ZNF516, RNA5SP206, C16orf86,
CLIC5, LRCH4, AC012574.1, AC079447.1, MTMR2, RHEB, SRA1, TOE1, ENSG00000261242, RHPN2, STAT6, PARP6, BCORL1, ENSG00000259349, OSER1, NEMP1, DFFB, ASAP1, SAPCD2, RCAN1, LYPLAL1-DT, NRN1L, CDC27, BRME1, IQSEC1,
ARL10, KLF16, SAMD15, JRK, ENSG00000231170, RNY3P13, MRPL45, PRSS36, LZTFL1, ZFP91, RUSF1, UGGT2, CEP162, ABHD12, GNA15, NPC1, DNTTIP2, ENSG00000234685, MIR4479, BLTP3B, ZNF639, CARMIL1, SMIM12, CNP, SPIN2B,
TMEM208, AC087239.1, RAG1, MAT2B, KIAA0513, LOC105369728, AC110769.1, CCNJL, SYN3, TDP2, APP, DRC7, SLC27A5, KBTBD2, ENSG00000280040, ARFIP1, AL139412.1, H6PD, ENSG00000279329, ENSG00000279799, AOPEP, TMEM50A, ENSG00000234062, SNORD15A, ZNF596,
SCNN1G, MOV10L1, CRTAP, LAMB1, TUBGCP5, ENSG00000276185, XKR9, VHL, TADA1, FAM228A, AF241728.1, ADAMTS17, ABT1, PXMP4, TFCP2, SIN3B, PLEKHA7, MVB12A, SRSF6, NECAP2, EIF5A, BRD2, ENSG00000180071, ENSG00000233203, IL40,
CELF2, DENND1A, HSBP1L1, TMPO-AS1, HSBP1, PDLIM7, Z82214.1, TP53I13, GCDH, KBTBD7, ENSG00000178836, AC068205.2, SLC2A4, BMP2K, DGAT1, ZCCHC14, AL513211.1, SNORD27, AC073263.2, GNS, FOXQ1, RNASEH2B, UBA52, MMAB, LINC00863,
LMNA, MIR4522, DMPK, SGK1, AP000553.2, ENSG00000227195, PSMB3, RPL23AP79, RPL17-C18orf32, GLG1, STMN1, JKAMP, ALDH1B1, CTDSP2, ZNF841, RTTN, MT-CO1, CDC37L1-DT, PTGFRN, RCOR1, PDE6G, SMARCA4, GALR2, TMEM39A, PBX1,
MIR6821, UBE2W, PDPK1, RUFY1, ENSG00000182057, DCXR, CLMB, MICB, LINC01169, DGAT2-DT, MED9, ITGB1BP1, RGS19, SLC22A4, SUPV3L1, ENSG00000227671, ENSG00000259171, SDCBP, SFXN5, AC022167.2, SMIM29-AS1, ENSG00000240063, RBM4B, RPN2, PLEKHA8,
PHPT1, EIF4E2, PCSK7, CENPC, THEM4, ARAF, IGLV1-51, B9D1, PKD2L2, BACC1, PTK6, MBD6, COG4, SPAG9, CHTF8, ID2, ASAP3, FZD2, NUP153, CCDC174, RANBP1, MRPS26, VEGFA, ENSG00000246100, SKA2,
TOP3A, TMEM105, ILK, NFKBID, AARS2, SCYL3, EXOSC9, GPR160, MADCAM1, ARMCX5-GPRASP2, ENSG00000214999, RECK, VTRNA1-3, MT-RNR1, ZNF501, AC074050.2, CHST2, FAU, PIP4P2, GLTP, SLC35E3, ACSS2, FAM27B, ACOT12, LTA4H,
DRG2, DRC2, AC004771.3, NOVA1, C5orf15, PHKA2, MIMT1, ENSG00000231188, AC005618.1, PBX1-AS1, CALY, TNFRSF1A, SLC19A1, GPT2, STOX1, HOXA4, PINX1, DDX41, IFT88, LOC105374235, EMC1, LINC01410, KLF13, MBP, ENSG00000144455,
PANK1, PDE4DIP, CDCA3, COPA, AC004528.1, CYC1, TNFAIP3, GDF5, PGM5P2, RNVU1-2A, FKBP3, PPP6R2, RBM41, ENSG00000259700, ACHE, MIDEAS, TMEM109-DT, PPP2R1B, RNU2-2, MRPL9, CYP46A1, MKKS, ELK1, AC015802.4, ESPN,
NPHP3, CDR2, DYNLL1, ENSG00000224337, XIAP, LINC02057, GPR107, RRM2B, ENSG00000278982, MTR, ANKRD13C-DT, ENSG00000272139, ADGRF5P1, ZMAT5, ZNF521, PYGO2, KCNN1, RBM24, AC008608.2, KCTD17, LINC01270, ENSG00000273184, TMEM186, FAM227A, SOAT1,
ZSCAN22, CSE1L-DT, MON1A, FAM20B, AC022007.1, STXBP3, SNRPD3, ENSG00000223782, EID3, NUDT18, DNPH1, PRCP, TTYH2, RDM1, CNOT6, RMDN2, SUGP2, GPR35, ELMO1, AC135782.3, SPO11, RHCE, RPL37, ARID1A, SDHD
